Organism: Homo sapiens
Source: GTRD 20.06 (part 8 of 8)
Method: at least one ChIP-seq meta-cluster of the factor in the promoter, -1000 to +100 bp from the transcription start site

Bound genes, continued:
SPATC1L, SPATS2, SPATS2L, SPC24, SPCS1, SPCS2, SPCS3, SPCS3-AS1, SPDEF, SPDL1, SPDYA, SPECC1, SPECC1-DT, SPECC1L, SPECC1L-ADORA2A, SPEF1, SPEF2, SPEG, SPEN, SPESP1, SPG11, SPG21, SPHK1, SPHK2, SPHKAP,
SPICE1, SPIDR, SPIN1, SPIN2B, SPIN3, SPIN4, SPINDOC, SPINK13, SPINK5, SPINK6, SPINK7, SPINK9, SPINT1, SPINT1-AS1, SPINT2, SPIRE1, SPIRE2, SPMAP2L, SPMIP3, SPMIP4, SPMIP5, SPMIP6, SPMIP8, SPNS1, SPNS2,
SPOCD1, SPOCK1, SPOCK2, SPON2, SPOP, SPOPL, SPOUT1, SPPL2A, SPPL2B, SPPL3, SPR, SPRED1, SPRED2, SPRED3, SPRING1, SPRR1B, SPRR2E, SPRTN, SPRY1, SPRY2, SPRY3, SPRY4, SPRYD3, SPRYD4, SPRYD7,
SPSB1, SPSB3, SPSB4, SPTAN1, SPTB, SPTBN1, SPTBN2, SPTBN4, SPTBN5, SPTLC1, SPTLC2, SPTLC3, SPTSSA, SPTSSB, SPTY2D1, SPX, SQLE, SQLE-DT, SQOR, SQSTM1, SRA1, SRBD1, SRC, SRCAP, SRCAP-AS1,
SRCIN1, SRD5A1, SRD5A2, SRD5A3, SRD5A3-AS1, SREBF1, SREBF2, SREK1, SREK1IP1, SRF, SRFBP1, SRGAP1, SRGAP2, SRGAP2B, SRGAP2C, SRGAP3, SRGAP3-AS3, SRI, SRL, SRM, SRMS, SRP14, SRP14-DT, SRP19, SRP54,
SRP68, SRP72, SRP72P1, SRP72P2, SRP9, SRPK1, SRPK2, SRPRA, SRPRB, SRPX, SRR, SRRD, SRRM1, SRRM2, SRRM2-AS1, SRRM3, SRRM5, SRRT, SRSF1, SRSF10, SRSF11, SRSF2, SRSF3, SRSF4, SRSF5,
SRSF6, SRSF7, SRSF8, SRSF9, SRXN1, SS18, SS18L1, SS18L2, SSB, SSBP1, SSBP2, SSBP3, SSBP4, SSC4D, SSC5D, SSH1, SSH2, SSH3, SSNA1, SSPN, SSPN-AS1, SSPOP, SSR1, SSR2, SSR3,
SSR4, SSR4P1, SSRP1, SSTR1, SSTR3, SSTR5, SSTR5-AS1, SSU72, SSU72-AS1, SSUH2, SSX2IP, ST13, ST14, ST20, ST20-MTHFS, ST3GAL1, ST3GAL2, ST3GAL3, ST3GAL4, ST3GAL5, ST3GAL6, ST6GAL1, ST6GAL2, ST6GALNAC1, ST6GALNAC2,
ST6GALNAC4, ST6GALNAC4P1, ST6GALNAC5, ST6GALNAC6, ST7-AS1, ST7-OT4, ST7L, ST8SIA1, ST8SIA2, ST8SIA4, ST8SIA5, ST8SIA6, STAB1, STAB2, STAC, STAC2, STAG1, STAG1-DT, STAG2, STAG3, STAG3L3, STAG3L4, STAG3L5P, STAM, STAM-DT,
STAM2, STAMBP, STAMBPL1, STAP2, STARD10, STARD13, STARD3, STARD3NL, STARD4, STARD5, STARD6, STARD7, STARD8, STARD9, STAT1, STAT2, STAT3, STAT4, STAT5A, STAT5B, STAT6, STAU1, STAU2, STAU2-AS1, STC1,
STC2, STEAP1, STEAP2, STEAP2-AS1, STEAP3, STEAP4, STEEP1, STIL, STIM1, STIM1-AS1, STIM2, STIM2-AS1, STIMATE, STIMATE-MUSTN1, STING1, STIP1, STK10, STK11, STK11IP, STK16, STK17A, STK17B, STK24, STK25, STK26,
STK3, STK31, STK32A, STK32B, STK32C, STK33, STK35, STK36, STK38, STK38L, STK39, STK4, STK4-DT, STK40, STKLD1, STMN1, STMN3, STMN4, STMND1, STMP1, STN1, STOM, STOML1, STOML2, STON1,
STON1-GTF2A1L, STON2, STOX1, STOX2, STPG1, STPG2, STPG4, STRA6, STRADA, STRADB, STRAP, STRC, STRIP1, STRIP2, STRN, STRN3, STRN4, STT3A, STT3A-AS1, STT3B, STUB1, STUB1-DT, STUM, STX10, STX11,
STX12, STX16, STX16-NPEPL1, STX18, STX18-AS1, STX19, STX1A, STX1B, STX2, STX3, STX4, STX5, STX5-DT, STX6, STX7, STX8, STXBP1, STXBP2, STXBP3, STXBP4, STXBP5, STXBP5-AS1, STXBP5L, STXBP6, STYK1,
STYX, STYXL1, SUB1, SUCLA2, SUCLA2-AS1, SUCLG1, SUCLG2, SUCLG2-DT, SUCO, SUDS3, SUFU, SUGCT, SUGP1, SUGP2, SUGT1, SUGT1-DT, SUGT1P1, SUGT1P3, SUGT1P4-STRA6LP, SUGT1P4-STRA6LP-CCDC180, SULF1, SULF2, SULT1A1, SULT1A2, SULT1B1,
SULT1C2P2, SULT2B1, SULT4A1, SULT6B1, SUMO1, SUMO2, SUMO3, SUN1, SUN2, SUN3, SUOX, SUPT16H, SUPT20H, SUPT3H, SUPT4H1, SUPT5H, SUPT6H, SUPT7L, SUPV3L1, SURF1, SURF2, SURF4, SUSD1, SUSD2, SUSD3,
SUSD5, SUSD6, SUV39H1, SUV39H2, SUZ12, SV2B, SV2C, SVBP, SVIL, SVIL-AS1, SVIP, SVOP, SVOPL, SWAP70, SWI5, SWSAP1, SWT1, SYAP1, SYBU, SYCE1L, SYCE2, SYCE3, SYCP2, SYCP2L, SYDE1,
SYDE2, SYF2, SYK, SYMPK, SYN1, SYN2, SYN3, SYNC, SYNCRIP, SYNDIG1, SYNDIG1L, SYNE1, SYNE2, SYNE3-AS1, SYNE4, SYNGAP1, SYNGR1, SYNGR2, SYNGR3, SYNGR4, SYNJ1, SYNJ2, SYNJ2BP, SYNJ2BP-COX16, SYNM,
SYNPO, SYNPO2, SYNPO2L, SYNRG, SYP, SYPL1, SYPL2, SYS1, SYS1-DBNDD2, SYSRN, SYT1, SYT11, SYT12, SYT14, SYT15, SYT17, SYT2, SYT4, SYT5, SYT6, SYT7, SYT8, SYT9, SYT9-AS1, SYTL1,
SYTL2, SYTL3, SYTL4, SYTL5, SYVN1, SZRD1, SZT2, TAAR6, TAB1, TAB2, TAB3, TAC1, TACC1, TACC2, TACC3, TACO1, TACR1, TACR2, TACSTD2, TADA1, TADA2A, TADA2B, TADA3, TAF1, TAF10,
TAF11, TAF12, TAF13, TAF15, TAF1A, TAF1A-AS1, TAF1B, TAF1C, TAF1D, TAF2, TAF3, TAF4, TAF4B, TAF5, TAF5L, TAF5LP1, TAF6, TAF6L, TAF7, TAF7L, TAF8, TAF9, TAF9B, TAFA2, TAFA5-AS1,
TAFAZZIN, TAGAP-AS1, TAGLN, TAGLN2, TAGLN3, TAL1, TALDO1, TAMALIN, TAMM41, TANC1, TANGO2, TANGO6, TANK, TAOK1, TAOK2, TAOK3, TAP1, TAP2, TAPBP, TAPBPL, TAPT1, TAPT1-AS1, TARBP1, TARBP2, TARDBP,
TARID, TARS1, TARS2, TARS3, TAS1R1, TAS1R3, TAS2R1, TASOR, TASOR2, TASP1, TAT, TAT-AS1, TATDN1, TATDN2, TATDN3, TAX1BP1, TAX1BP1-AS1, TAX1BP3, TBC1D1, TBC1D10A, TBC1D10B, TBC1D10C, TBC1D12, TBC1D13, TBC1D14,
TBC1D15, TBC1D16, TBC1D17, TBC1D19, TBC1D2, TBC1D20, TBC1D22A, TBC1D22B, TBC1D23, TBC1D24, TBC1D25, TBC1D2B, TBC1D30, TBC1D31, TBC1D32, TBC1D3P5, TBC1D3P7, TBC1D4, TBC1D5, TBC1D8, TBC1D8-AS1, TBC1D8B, TBC1D9, TBC1D9B, TBCA,
TBCB, TBCC, TBCD, TBCEL, TBCK, TBK1, TBKBP1, TBL1X, TBL1XR1, TBL2, TBL3, TBP, TBPL1, TBR1, TBX1, TBX15, TBX18, TBX2, TBX20, TBX21, TBX3, TBX4, TBX5, TBX5-AS1, TBX6,
TBXA2R, TBXAS1, TC2N, TCAF1, TCAIM, TCAM1P, TCAP, TCEA1, TCEA2, TCEA3, TCEAL1, TCEAL4, TCEAL9, TCEANC, TCEANC2, TCERG1, TCF12, TCF19, TCF20, TCF25, TCF3, TCF4, TCF7, TCF7L1, TCF7L2,
TCFL5, TCHP, TCIRG1, TCL1B, TCN1, TCN2, TCOF1, TCP1, TCP11, TCP11L1, TCP11L2, TCTA, TCTN1, TCTN2, TCTN3, TDG, TDH, TDH-AS1, TDP1, TDP2, TDRD10, TDRD3, TDRD5, TDRD7, TDRD9,
TDRG1, TDRKH, TDRKH-AS1, TDRP, TEAD1, TEAD2, TEAD3, TEAD4, TEC, TECPR1, TECPR2, TECR, TEDC1, TEDC2, TEDC2-AS1, TEF, TEFM, TEK, TEKT2, TEKT3, TEKT4, TEKT4P3, TEKTIP1, TELO2, Telomerase-vert,
TEN1, TEN1-CDK3, TENM2, TENM3, TENM4, TENM4-AS1, TENT2, TENT4A, TENT4B, TENT5A, TENT5B, TENT5C, TENT5C-DT, TENT5D, TEP1, TEPSIN, TERB1, TERC, TERF1, TERF2, TES, TESC, TESK1, TESK2, TESMIN,
TET1, TET2, TET3, TEX10, TEX12, TEX14, TEX14BP, TEX15, TEX2, TEX22, TEX26-AS2, TEX261, TEX264, TEX29, TEX30, TEX38, TEX41, TEX48, TEX53, TEX55, TEX9, TF, TFAM, TFAP2A, TFAP2C,
TFAP2E, TFAP2E-AS1, TFAP4, TFB1M, TFB2M, TFCP2, TFCP2L1, TFDP1, TFDP2, TFE3, TFEB, TFF1, TFF2, TFF3, TFG, TFIP11, TFIP11-DT, TFPI, TFPI2, TFPT, TFR2, TFRC, TG, TGDS, TGFA,
TGFB1, TGFB1I1, TGFB2, TGFB3, TGFBI, TGFBR1, TGFBR2, TGFBR3, TGFBR3L, TGFBRAP1, TGIF1, TGIF2, TGILR, TGM1, TGM2, TGM3, TGM5, TGM6, TGM7, TGOLN2, TGS1, TH, TH2LCRR, THADA, THAP1,
THAP10, THAP11, THAP12, THAP2, THAP3, THAP4, THAP5, THAP6, THAP7, THAP7-AS1, THAP8, THAP9, THAP9-AS1, THBD, THBS1, THBS2, THBS3, THBS3-AS1, THBS4, THEM4, THEM5, THEM6, THEMIS, THEMIS2, THG1L,
THNSL1, THNSL2, THOC1, THOC2, THOC5, THOC6, THOC7, THOP1, THPO, THRA, THRAP3, THRB, THSD1, THSD4, THSD7A, THTPA, THUMPD1, THUMPD2, THUMPD3, THUMPD3-AS1, THY1, THYN1, TIA1, TIAF1, TIAL1,
TIAM1, TIAM1-AS1, TIAM2, TICAM1, TICAM2, TICRR, TIFA, TIGAR, TIGD1, TIGD2, TIGD3, TIGD4, TIGD5, TIGD6, TIGD7, TIMCC, TIMELESS, TIMM10, TIMM10B, TIMM13, TIMM17A, TIMM17B, TIMM21, TIMM22, TIMM23,
TIMM23B, TIMM29, TIMM44, TIMM50, TIMM8A, TIMM8B, TIMM9, TIMMDC1, TIMP1, TIMP2, TIMP3, TIMP4, TINAG, TINAGL1, TINCR, TINF2, TIPARP, TIPE1, TIPE2, TIPE3, TIPIN, TIPRL, TIRAP, TIRAP-AS1, TJAP1,
TJP1, TJP2, TJP3, TK1, TK2, TKFC, TKT, TLCD1, TLCD2, TLCD3A, TLCD3B, TLCD4, TLCD4-RWDD3, TLCD5, TLDC2, TLE1, TLE1-DT, TLE2, TLE3, TLE4, TLE5, TLE6, TLK1, TLK2, TLL2,
TLN1, TLN2, TLNRD1, TLR1, TLR10, TLR4, TLR5, TLR6, TLX1, TLX1NB, TLX2, TM2D1, TM2D2, TM2D3, TM4SF1, TM4SF1-AS1, TM4SF18, TM4SF19, TM4SF19-AS1, TM4SF4, TM4SF5, TM6SF1, TM6SF2, TM7SF2, TM7SF3,
TM9SF1, TM9SF2, TM9SF3, TM9SF4, TMA16, TMA7, TMBIM1, TMBIM4, TMBIM6, TMC1, TMC4, TMC5, TMC5-AS1, TMC6, TMC7, TMC8, TMCC1, TMCC1-DT, TMCC2, TMCC3, TMCO1, TMCO4, TMCO5A, TMCO6, TMED1,
TMED10, TMED2, TMED3, TMED4, TMED5, TMED6, TMED7, TMED7-TICAM2, TMED8, TMED9, TMEFF1, TMEFF2, TMEM101, TMEM102, TMEM105, TMEM106A, TMEM106B, TMEM106C, TMEM107, TMEM109, TMEM109-DT, TMEM11, TMEM11-DT, TMEM115, TMEM116,
TMEM117, TMEM119, TMEM120A, TMEM120B, TMEM121, TMEM121B, TMEM123, TMEM123-DT, TMEM125, TMEM126A, TMEM126B, TMEM127, TMEM128, TMEM129, TMEM130, TMEM131, TMEM131L, TMEM132A, TMEM132B, TMEM132E, TMEM134, TMEM135, TMEM138, TMEM139, TMEM141,
TMEM143, TMEM144, TMEM147, TMEM147-AS1, TMEM14A, TMEM14B, TMEM14B-DT, TMEM14C, TMEM150A, TMEM150C, TMEM151B, TMEM154, TMEM156, TMEM158, TMEM160, TMEM161B, TMEM161B-DT, TMEM163, TMEM164, TMEM165, TMEM167A, TMEM167B, TMEM167B-DT, TMEM168, TMEM169,
TMEM17, TMEM170A, TMEM170B, TMEM171, TMEM174, TMEM175, TMEM176A, TMEM176B, TMEM177, TMEM178B, TMEM179, TMEM179B, TMEM18, TMEM18-DT, TMEM181, TMEM182, TMEM183A, TMEM184A, TMEM184B, TMEM184B-AS1, TMEM184C, TMEM185A, TMEM185B, TMEM186, TMEM187,
TMEM190, TMEM191A, TMEM191B, TMEM191C, TMEM192, TMEM198, TMEM198B, TMEM200A, TMEM200B, TMEM201, TMEM202, TMEM203, TMEM204, TMEM205, TMEM208, TMEM209, TMEM210, TMEM214, TMEM216, TMEM217, TMEM218, TMEM219, TMEM220, TMEM220-AS1, TMEM221,
TMEM222, TMEM223, TMEM225B, TMEM229B, TMEM230, TMEM231, TMEM232, TMEM234, TMEM235, TMEM237, TMEM238, TMEM238L, TMEM240, TMEM242, TMEM243, TMEM245, TMEM248, TMEM25, TMEM250, TMEM253, TMEM254, TMEM255B, TMEM256, TMEM258, TMEM259,
TMEM26, TMEM260, TMEM263, TMEM263-DT, TMEM266, TMEM266-AS1, TMEM267, TMEM268, TMEM273, TMEM274P, TMEM277P, TMEM278, TMEM30A-DT, TMEM33, TMEM35B, TMEM37, TMEM38A, TMEM38B, TMEM39A, TMEM39B, TMEM40, TMEM41A, TMEM41B, TMEM42, TMEM43,
TMEM44, TMEM45A, TMEM45B, TMEM47, TMEM50A, TMEM50B, TMEM51, TMEM51-AS1, TMEM52, TMEM53, TMEM54, TMEM59, TMEM59L, TMEM60, TMEM61, TMEM62, TMEM63A, TMEM63B, TMEM63C, TMEM64, TMEM65, TMEM68, TMEM69, TMEM70, TMEM71,
TMEM72, TMEM72-AS1, TMEM74, TMEM74B, TMEM79, TMEM80, TMEM82, TMEM86A, TMEM87A, TMEM87B, TMEM88, TMEM8B, TMEM9, TMEM91, TMEM92, TMEM94, TMEM95, TMEM97, TMEM98, TMEM9B, TMIE, TMIGD1, TMLHE, TMOD1, TMOD2,
TMOD3, TMOD4, TMPO, TMPO-AS1, TMPOP2, TMPPE, TMPRSS11F, TMPRSS13, TMPRSS3, TMPRSS4, TMPRSS9, TMSB10, TMSB15B, TMSB4X, TMSB4XP4, TMT1B, TMTC1, TMTC2, TMTC3, TMTC4, TMUB1, TMUB2, TMX1, TMX2, TMX2-CTNND1,
TMX3, TMX4, TNC, TNF, TNFAIP1, TNFAIP2, TNFAIP3, TNFAIP8, TNFRSF10A, TNFRSF10A-DT, TNFRSF10B, TNFRSF10C, TNFRSF10D, TNFRSF11A, TNFRSF11B, TNFRSF12A, TNFRSF13C, TNFRSF14, TNFRSF18, TNFRSF19, TNFRSF1A, TNFRSF1B, TNFRSF21, TNFRSF25, TNFRSF6B,
TNFRSF8, TNFRSF9, TNFSF10, TNFSF12, TNFSF12-TNFSF13, TNFSF13, TNFSF13B, TNFSF15, TNFSF18, TNFSF9, TNIK, TNIP1, TNIP2, TNK1, TNK2, TNKS, TNKS2, TNKS2-DT, TNNC1, TNNC2, TNNI3, TNNT1, TNNT2, TNNT3, TNPO1,
TNPO2, TNPO3, TNRC18, TNRC6A, TNRC6B, TNRC6C, TNRC6C-AS1, TNS1, TNS2, TNS2-AS1, TNS3, TNS4, TNXB, TOB1, TOB1-AS1, TOB2, TOE1, TOGARAM1, TOGARAM2, TOLLIP, TOLLIP-DT, TOM1, TOM1L1, TOM1L2, TOMM20,
TOMM20L, TOMM22, TOMM34, TOMM40, TOMM40L, TOMM5, TOMM6, TOMM7, TOMM70, TONSL, TOP1, TOP1MT, TOP2A, TOP2B, TOP3A, TOP3B, TOP6BL, TOPBP1, TOPORS, TOR1A, TOR1AIP1, TOR1AIP2, TOR1B, TOR2A, TOR3A,
TOR4A, TOX, TOX-DT, TOX2, TOX3, TOX4, TP53, TP53BP1, TP53BP2, TP53I11, TP53I13, TP53I3, TP53INP1, TP53INP2, TP53RK, TP53TG1, TP53TG5, TP63, TP73, TPBG, TPBGL, TPCN1, TPCN2, TPD52, TPD52L1,
TPD52L2, TPGS1, TPGS2, TPH2, TPI1, TPI1P2, TPK1, TPM1, TPM2, TPM3, TPM3P9, TPM4, TPMT, TPP1, TPP2, TPPP, TPPP3, TPR, TPRA1, TPRG1, TPRG1L, TPRG1LP1, TPRKB, TPRKBP1, TPRN,
TPRXL, TPSG1, TPSP2, TPST1, TPST2, TPT1, TPTE2-AS1, TPTEP1, TRA2A, TRA2B, TRABD, TRABD-AS1, TRABD2B, TRADD, TRAF1, TRAF2, TRAF3, TRAF3IP2, TRAF3IP2-AS1, TRAF4, TRAF5, TRAF6, TRAF7, TRAFD1, TRAIP,
TRAJ38, TRAJ41, TRAJ50, TRAJ52, TRAJ56, TRAJ57, TRAJ7, TRAK1, TRAK2, TRAM1, TRAM1L1, TRAM2, TRAM2-AS1, TRANK1, TRAP1, TRAPPC1, TRAPPC10, TRAPPC11, TRAPPC12, TRAPPC13, TRAPPC14, TRAPPC2, TRAPPC2B, TRAPPC2L, TRAPPC3,
TRAPPC4, TRAPPC5, TRAPPC6A, TRAPPC6B, TRAPPC8, TRAPPC9, TRARG1, TRAV18, TRAV22, TRAV39, TRBJ2-7, TRBV13, TRBV14, TRBV5-3, TRBV6-5, TRBV7-3, TRBV8-1, TRCR1, TRDMT1, TRDN-AS1, TREM2, TREML1, TREML2, TRERF1, TREX1,
TREX2, TRG-AS1, TRGV5P, TRGV7, TRH, TRHDE, TRIAP1, TRIB1, TRIB2, TRIB3, TRIDDENT, TRIL, TRIM11, TRIM11-AS1, TRIM13, TRIM14, TRIM15, TRIM16, TRIM17, TRIM2, TRIM21, TRIM22, TRIM23, TRIM24, TRIM25,
TRIM26, TRIM27, TRIM28, TRIM29, TRIM3, TRIM32, TRIM33, TRIM34, TRIM35, TRIM36, TRIM37, TRIM38, TRIM39, TRIM4, TRIM40, TRIM41, TRIM44, TRIM45, TRIM46, TRIM47, TRIM5, TRIM52, TRIM54, TRIM56, TRIM58,
TRIM59, TRIM59-IFT80, TRIM6, TRIM6-TRIM34, TRIM61, TRIM62, TRIM65, TRIM67, TRIM68, TRIM69, TRIM7, TRIM71, TRIM8, TRIM9, TRIML2, TRIO, TRIOBP, TRIP10, TRIP11, TRIP12, TRIP13, TRIP4, TRIP6, TRIQK, TRIR,
TRIT1, TRMO, TRMT1, TRMT10A, TRMT10B, TRMT10C, TRMT11, TRMT112, TRMT13, TRMT1L, TRMT2A, TRMT2B, TRMT44, TRMT5, TRMT6, TRMT61A, TRMT61B, TRMT9B, TRMU, TRNAU1AP, TRNP1, TRNT1, TROAP, TRPA1, TRPC1,
TRPC3, TRPC4, TRPC4AP, TRPC6, TRPM1, TRPM3, TRPM4, TRPM6, TRPM7, TRPM8, TRPS1, TRPT1, TRPV2, TRPV3, TRPV6, TRRAP, TRUB1, TRUB2, TSACC, TSBP1, TSC1, TSC2, TSC22D1, TSC22D1-AS1, TSC22D2,
TSC22D3, TSC22D4, TSEN15, TSEN2, TSEN34, TSEN54, TSFM, TSG101, TSGA10, TSHR, TSHZ1, TSHZ3, TSKU, TSKU-AS1, TSLIG1, TSLIG2, TSLIG3B, TSLIG3C, TSLP, TSN, TSNARE1, TSNAX, TSNAX-DISC1, TSNAX-DT, TSNAXIP1,
TSPAN1, TSPAN10, TSPAN11, TSPAN12, TSPAN13, TSPAN14, TSPAN15, TSPAN16, TSPAN17, TSPAN18, TSPAN19, TSPAN2, TSPAN3, TSPAN31, TSPAN32, TSPAN33, TSPAN4, TSPAN5, TSPAN7, TSPAN9, TSPAN9-IT1, TSPO, TSPOAP1-AS1, TSPY26P, TSPYL1,
TSPYL2, TSPYL4, TSR1, TSR2, TSR3, TSSC2, TSSC4, TSSK2, TSSK3, TSSK6, TST, TSTD1, TSTD2, TSTD3, TTBK1, TTBK2, TTC1, TTC12, TTC12-DT, TTC13, TTC14, TTC14-DT, TTC16, TTC17, TTC19,
TTC21A, TTC21B, TTC22, TTC23, TTC23L, TTC23L-AS1, TTC27, TTC28, TTC28-AS1, TTC29, TTC3, TTC31, TTC32, TTC33, TTC34, TTC36-AS1, TTC38, TTC39A, TTC39A-AS1, TTC39B, TTC39C, TTC39C-AS1, TTC4, TTC41P, TTC5,
TTC6, TTC7A, TTC7B, TTC8, TTC9, TTC9B, TTC9C, TTF1, TTF2, TTI1, TTI2, TTK, TTL, TTLL1, TTLL10, TTLL11, TTLL11-IT1, TTLL12, TTLL13, TTLL3, TTLL4, TTLL5, TTLL6, TTLL7, TTLL9,
TTN, TTPA, TTPAL, TTTY14, TTTY15, TTYH1, TTYH2, TTYH3, TUB, TUB-AS1, TUBA1A, TUBA1B, TUBA1C, TUBA3FP, TUBA4A, TUBA4B, TUBA8, TUBAL3, TUBAP10, TUBB, TUBB1, TUBB2A, TUBB2B, TUBB2BP1, TUBB3,
TUBB4A, TUBB4B, TUBB6, TUBB8, TUBB8P1, TUBBP9, TUBD1, TUBE1, TUBG1, TUBG2, TUBGCP2, TUBGCP3, TUBGCP5, TUBGCP6, TUFM, TUFT1, TUG1, TULP3, TULP4, TUNAR, TUSC1, TUSC2, TUSC3, TUT1, TUT4,
TUT7, TVP23A, TVP23B, TWF1, TWF2, TWF2-DT, TWIST1, TWIST2, TWNK, TWSG1, TWSG1-DT, TXLNA, TXLNB, TXLNG, TXLNGY, TXN, TXN2, TXNDC11, TXNDC12, TXNDC15, TXNDC16, TXNDC17, TXNDC5, TXNDC9, TXNIP,
TXNL1, TXNL4A, TXNL4B, TXNRD1, TXNRD2, TXNRD3, TYK2, TYMP, TYMS, TYRO3, TYSND1, TYW1, TYW1B, TYW2, TYW3, TYW5, TZMP1, U2AF1L4, U2AF2, U2SURP, U2SURP-AS1, U47924.1, U47924.2, U7, U73169.1,
U8, U91328.2, UACA, UAP1, UAP1L1, UBA1, UBA2, UBA3, UBA5, UBA52, UBA6, UBA6-DT, UBAC1, UBAC2, UBAC2-AS1, UBALD1, UBALD2, UBAP1, UBAP1L, UBAP2, UBAP2L, UBASH3B, UBB, UBC, UBE2A,
UBE2B, UBE2C, UBE2D1, UBE2D2, UBE2D3, UBE2D4, UBE2E1, UBE2E2, UBE2E2-DT, UBE2E3, UBE2F, UBE2F-SCLY, UBE2G1, UBE2G2, UBE2H, UBE2I, UBE2I-AS1, UBE2J1, UBE2J2, UBE2K, UBE2L3, UBE2L5, UBE2L6, UBE2M, UBE2N,
UBE2O, UBE2Q1, UBE2Q2, UBE2Q2P1, UBE2Q2P6, UBE2Q2P7, UBE2R2, UBE2R2-AS1, UBE2S, UBE2T, UBE2V1, UBE2V1P4, UBE2V1P5, UBE2V2, UBE2V2P4, UBE2W, UBE2Z, UBE3A, UBE3B, UBE3C, UBE3D, UBE4A, UBE4B, UBFD1, UBIAD1,
UBL3, UBL4A, UBL5, UBL7, UBL7-DT, UBLCP1, UBN1, UBN2, UBOX5, UBP1, UBQLN1, UBQLN1-AS1, UBQLN2, UBQLN4, UBR1, UBR2, UBR3, UBR4, UBR5, UBR7, UBTD1, UBTD2, UBTF, UBXN1, UBXN10,
UBXN10-AS1, UBXN11, UBXN2A, UBXN2B, UBXN4, UBXN6, UBXN7, UBXN8, UCHL1, UCHL1-DT, UCHL3, UCHL5, UCK1, UCK2, UCKL1, UCKL1-AS1, UCN2, UCP1, UCP2, UCP3, UEVLD, UFC1, UFD1, UFD1-AS1, UFL1,
UFM1, UFSP1, UFSP2, UGCG, UGDH, UGDH-AS1, UGGT1, UGGT2, UGP2, UGT1A6, UGT2A1, UGT2A2, UGT2B26P, UGT8, UHMK1, UHRF1, UHRF2, UICLM, UIMC1, ULBP1, ULBP2, ULBP3, ULK1, ULK2, ULK3,
ULK4, UMAD1, UMODL1, UMPS, UNC119, UNC119B, UNC13A, UNC13B, UNC13D, UNC45A, UNC50, UNC5A, UNC5B, UNC5B-AS1, UNC5CL, UNC5D, UNC79, UNC93A, UNC93B1, UNCX, UNG, UNK, UNKL, UNKL-AS1, UPB1,
UPF1, UPF2, UPF3A, UPF3B, UPK1A, UPK2, UPK3A, UPK3B, UPP1, UPP2, UPRT, UQCC1, UQCC2, UQCC3, UQCC4, UQCC5, UQCC6, UQCR10, UQCR11, UQCRB, UQCRB-AS1, UQCRBP2, UQCRC1, UQCRC2, UQCRFS1,
UQCRFS1-DT, UQCRH, UQCRQ, URAHP, URB1, URB2, URGCP, URGCP-MRPS24, URI1, URM1, UROC1, UROD, UROS, USB1, USE1, USF1, USF2, USF3, USH1C, USH1G, USHBP1, USO1, USP1, USP10, USP11,
USP12, USP13, USP14, USP15, USP16, USP18, USP19, USP2, USP2-AS1, USP20, USP21, USP22, USP24, USP25, USP27X, USP27X-DT, USP28, USP3, USP3-AS1, USP30, USP31, USP32, USP33, USP34, USP34-DT,
USP35, USP36, USP37, USP38, USP38-DT, USP39, USP4, USP40, USP41P, USP42, USP43, USP44, USP45, USP46, USP46-DT, USP47, USP48, USP49, USP5, USP51, USP53, USP54, USP6, USP6NL, USP6NL-AS1,
USP7, USP7-AS1, USP8, USP9X, USPL1, UST, UTF1, UTP11, UTP14A, UTP15, UTP18, UTP20, UTP23, UTP25, UTP3, UTP4, UTP6, UTRN, UTS2B, UTY, UVRAG, UVSSA, UXS1, UXT, UXT-AS1,
VAC14, VAMP1, VAMP2, VAMP3, VAMP4, VAMP5, VAMP7, VAMP8, VANGL1, VAPA, VAPB, VARS1, VARS2, VASH1, VASH2, VASN, VASP, VAT1, VAT1L, Vault-3, VAV1, VAV2, VAV3, VAX2, VBP1,
VCAN, VCF1, VCF2, VCL, VCP, VCPIP1, VCPKMT, VDAC1, VDAC2, VDAC3, VDR, VEGFA, VEGFB, VEGFC, VENTX, VEPH1, VESTAR, VEZF1, VEZT, VGF, VGLL1, VGLL3, VGLL4, VHL, VHRT,
VIL1, VILL, VIM, VIM-AS1, VIPAS39, VIPR1, VIRMA, VIRMA-DT, VIT, VKORC1, VKORC1L1, VLDLR, VLDLR-AS1, VMA12, VMA21, VMA22, VMAC, VMP1, VN1R64P, VNN2, VNN3P, VOPP1, VPS11, VPS13A, VPS13A-AS1,
VPS13B, VPS13B-DT, VPS13C, VPS13D, VPS16, VPS18, VPS25, VPS26A, VPS26B, VPS26C, VPS28, VPS29, VPS33A, VPS33B, VPS33B-DT, VPS35, VPS35L, VPS36, VPS37A, VPS37B, VPS37C, VPS37D, VPS39, VPS41, VPS45,
VPS4A, VPS4B, VPS50, VPS51, VPS52, VPS53, VPS54, VPS72, VPS8, VPS9D1, VPS9D1-AS1, VRK1, VRK2, VRK3, VRTN, VSIG10, VSIG10L, VSIG2, VSIG8, VSIR, VSNL1, VSTM2L, VSTM5, VTA1, VTCN1,
VTI1A, VTI1B, VTN, VTRNA1-1, VTRNA1-2, VTRNA1-3, VTRNA2-1, VWA1, VWA2, VWA3A, VWA3B, VWA5A, VWA5B2, VWA7, VWA8, VWA8-AS1, VWCE, VWDE, VXN, WAC, WAPL, WAPL-DT, WARS1, WARS2, WARS2-AS1,
WAS, WASF1, WASF2, WASF3, WASH3P, WASHC2A, WASHC2C, WASHC2FP, WASHC3, WASHC4, WASHC5, WASL, WASL-DT, WBP1, WBP2, WBP2NL, WBP4, WDCP, WDFY1, WDFY2, WDFY3, WDFY3-AS2, WDHD1, WDPCP, WDR1,
WDR11, WDR11-DT, WDR12, WDR13, WDR17, WDR18, WDR19, WDR20, WDR24, WDR25, WDR26, WDR27, WDR3, WDR31, WDR33, WDR35, WDR35-DT, WDR36, WDR37, WDR38, WDR4, WDR41, WDR43, WDR44, WDR45,
WDR45B, WDR46, WDR47, WDR48, WDR5, WDR53, WDR54, WDR55, WDR59, WDR5B, WDR5B-DT, WDR6, WDR62, WDR64, WDR7, WDR7-OT1, WDR70, WDR72, WDR73, WDR74, WDR75, WDR76, WDR77, WDR81, WDR82,
WDR83, WDR83OS, WDR86, WDR86-AS1, WDR87, WDR87BP, WDR89, WDR90, WDR91, WDR93, WDSUB1, WDTC1, WEE1, WEE2-AS1, WFDC1, WFDC2, WFDC21P, WFDC3, WFDC5, WFIKKN1, WFIKKN2, WFS1, WHAMM, WHR1, WHRN,
WHSC1L2P, WIF1, WIPF1, WIPF2, WIPF3, WIPI1, WIPI2, WIZ, WLS, WNK1, WNK2, WNK3, WNK4, WNT1, WNT10A, WNT10B, WNT11, WNT16, WNT2, WNT2B, WNT3, WNT4, WNT5A, WNT5A-AS1, WNT5B,
WNT6, WNT7A, WNT7B, WNT9A, WNT9B, WRAP53, WRAP73, WRN, WRNIP1, WSB1, WSB2, WSCD1, WT1-AS, WTAP, WTAPP1, WTIP, WWC1, WWC2, WWC2-AS1, WWC2-AS2, WWC3, WWOX, WWP1, WWP1-AS1, WWP2,
WWTR1, WWTR1-AS1, XAB2, XAF1, XBP1, XDH, XG, XIAP, XIRP1, XK, XKR4, XKR4-AS1, XKR5, XKR6, XKR7, XKR8, XKR9, XKRX, XNDC1N, XPA, XPC, XPNPEP1, XPNPEP2, XPNPEP3, XPO1,
XPO4, XPO5, XPO6, XPO7, XPOT, XPOTP1, XPR1, XRCC1, XRCC2, XRCC3, XRCC4, XRCC5, XRCC6, XRN1, XRN2, XRRA1, XTBD1, XXYLT1, XXYLT1-AS1, XXYLT1-AS2, XYLB, XYLT1, XYLT2, YAE1, YAE1-DT,
YAF2, YAP1, YAP1-DT, YARS1, YARS2, YBEY, YBX1, YBX2, YBX3, YDJC, YEATS2, YEATS4, YES1, YIF1A, YIF1B, YIPF1, YIPF2, YIPF3, YIPF4, YIPF5, YIPF6, YJU2, YJU2B, YKT6, YLPM1,
YME1L1, YOD1, YPEL1, YPEL2, YPEL3, YPEL3-DT, YPEL4, YPEL5, YRDC, YTHDC1, YTHDC2, YTHDF1, YTHDF2, YTHDF3, YWHAB, YWHAE, YWHAEP7, YWHAG, YWHAH, YWHAH-AS1, YWHAQ, YWHAZ, YY1, YY1AP1, Y_RNA,
Z69720.1, Z82214.1, Z82244.2, Z82249.1, Z85994.1, Z92544.2, Z93241.1, Z93930.2, Z93930.3, Z94721.1, Z95114.4, Z97200.1, Z97653.1, Z97989.1, Z98752.4, Z99572.1, Z99758.1, Z99774.1, Z99943.1, ZAR1, ZAR1L, ZBBX, ZBED11, ZBED2, ZBED3,
ZBED3-AS1, ZBED4, ZBED5, ZBED5-AS1, ZBED6, ZBED8, ZBED8L, ZBP1, ZBTB1, ZBTB10, ZBTB11, ZBTB11-AS1, ZBTB12, ZBTB14, ZBTB17, ZBTB18, ZBTB20, ZBTB20-AS4, ZBTB21, ZBTB22, ZBTB24, ZBTB25, ZBTB26, ZBTB3, ZBTB32,
ZBTB33, ZBTB34, ZBTB35, ZBTB37, ZBTB38, ZBTB4, ZBTB40, ZBTB41, ZBTB42, ZBTB43, ZBTB44, ZBTB44-DT, ZBTB45, ZBTB46, ZBTB47, ZBTB48, ZBTB49, ZBTB5, ZBTB6, ZBTB7A, ZBTB7B, ZBTB7C, ZBTB8A, ZBTB8B, ZBTB9,
ZC2HC1A, ZC2HC1C, ZC3H10, ZC3H11A, ZC3H12A, ZC3H12C, ZC3H12D, ZC3H13, ZC3H14, ZC3H15, ZC3H18, ZC3H3, ZC3H4, ZC3H6, ZC3H7A, ZC3H7B, ZC3H8, ZC3HAV1, ZC3HAV1L, ZC3HC1, ZC4H2, ZCCHC10, ZCCHC12, ZCCHC14, ZCCHC17,
ZCCHC18, ZCCHC2, ZCCHC24, ZCCHC4, ZCCHC7, ZCCHC8, ZCCHC9, ZCRB1, ZCWPW1, ZCWPW2, ZDBF2, ZDHHC1, ZDHHC11, ZDHHC11B, ZDHHC12, ZDHHC13, ZDHHC14, ZDHHC15, ZDHHC16, ZDHHC17, ZDHHC18, ZDHHC1P1, ZDHHC2, ZDHHC20, ZDHHC21,
ZDHHC23, ZDHHC24, ZDHHC3, ZDHHC4, ZDHHC5, ZDHHC6, ZDHHC7, ZDHHC8, ZDHHC8BP, ZDHHC9, ZEB1, ZEB1-AS1, ZEB2, ZEB2-AS1, ZER1, ZFAND1, ZFAND2A, ZFAND2A-DT, ZFAND2AP2, ZFAND2B, ZFAND3, ZFAND3-DT, ZFAND4, ZFAND5, ZFAND6,
ZFAS1, ZFAT, ZFC3H1, ZFHX2, ZFHX3, ZFHX3-AS1, ZFHX4, ZFP1, ZFP14, ZFP2, ZFP28, ZFP28-DT, ZFP3, ZFP3-DT, ZFP30, ZFP36, ZFP36L1, ZFP36L2, ZFP37, ZFP41, ZFP42, ZFP57, ZFP62, ZFP64, ZFP69,
ZFP69B, ZFP82, ZFP90, ZFP91, ZFPL1, ZFPM1, ZFPM1-AS1, ZFPM2, ZFR, ZFR2, ZFTA, ZFTRAF1, ZFX, ZFX-AS1, ZFY, ZFYVE1, ZFYVE16, ZFYVE19, ZFYVE21, ZFYVE26, ZFYVE27, ZFYVE28, ZFYVE9, ZG16B, ZGLP1,
ZGPAT, ZGRF1, ZHX1, ZHX1-C8orf76, ZHX2, ZHX3, ZIC1, ZIC2, ZIC4, ZIK1, ZKSCAN1, ZKSCAN2, ZKSCAN2-DT, ZKSCAN3, ZKSCAN4, ZKSCAN5, ZKSCAN7, ZKSCAN8, ZMAT1, ZMAT2, ZMAT5, ZMIZ1, ZMIZ1-AS1, ZMIZ2, ZMPSTE24,
ZMYM1, ZMYM2, ZMYM3, ZMYM4, ZMYM5, ZMYM6, ZMYND10, ZMYND11, ZMYND12, ZMYND15, ZMYND19, ZMYND8, ZNF10, ZNF100, ZNF101, ZNF106, ZNF107, ZNF112, ZNF114, ZNF12, ZNF121, ZNF132, ZNF133, ZNF134, ZNF135,
ZNF136, ZNF138, ZNF14, ZNF140, ZNF141, ZNF142, ZNF143, ZNF143-AS1, ZNF146, ZNF148, ZNF155, ZNF16, ZNF160, ZNF165, ZNF169, ZNF174, ZNF175, ZNF18, ZNF180, ZNF181, ZNF184, ZNF185, ZNF189, ZNF19, ZNF195,
ZNF2, ZNF20, ZNF200, ZNF202, ZNF205, ZNF207, ZNF211, ZNF212, ZNF213, ZNF213-AS1, ZNF214, ZNF215, ZNF217, ZNF219, ZNF22, ZNF22-AS1, ZNF221, ZNF222, ZNF223, ZNF224, ZNF225, ZNF225-AS1, ZNF226, ZNF227, ZNF229,
ZNF23, ZNF230, ZNF230-DT, ZNF232, ZNF232-AS1, ZNF233, ZNF234, ZNF235, ZNF236, ZNF236-DT, ZNF239, ZNF24, ZNF248, ZNF25, ZNF25-DT, ZNF250, ZNF251, ZNF252P, ZNF252P-AS1, ZNF253, ZNF254, ZNF256, ZNF26, ZNF260, ZNF263,
ZNF264, ZNF266, ZNF267, ZNF268, ZNF271P, ZNF273, ZNF274, ZNF276, ZNF276-AS1, ZNF277, ZNF28, ZNF280B, ZNF280C, ZNF280D, ZNF281, ZNF282, ZNF283, ZNF284, ZNF285, ZNF286A, ZNF287, ZNF292, ZNF295-AS1, ZNF296, ZNF3,
ZNF30, ZNF300, ZNF300P1, ZNF302, ZNF304, ZNF311, ZNF316, ZNF318, ZNF319, ZNF32, ZNF320, ZNF321P, ZNF322, ZNF324, ZNF324B, ZNF326, ZNF329, ZNF331, ZNF333, ZNF334, ZNF335, ZNF337, ZNF337-AS1, ZNF33B, ZNF34,
ZNF341, ZNF341-AS1, ZNF343, ZNF345, ZNF346, ZNF347, ZNF35, ZNF350, ZNF350-AS1, ZNF354A, ZNF354B, ZNF354C, ZNF358, ZNF362, ZNF365, ZNF367, ZNF37BP, ZNF382, ZNF383, ZNF384, ZNF385A, ZNF385B, ZNF385C, ZNF385D, ZNF391,
ZNF394, ZNF395, ZNF396, ZNF397, ZNF398, ZNF407, ZNF407-AS1, ZNF408, ZNF41, ZNF410, ZNF414, ZNF415, ZNF416, ZNF417, ZNF418, ZNF419, ZNF420, ZNF423, ZNF425, ZNF426, ZNF426-DT, ZNF428, ZNF429, ZNF43, ZNF430,
ZNF431, ZNF432, ZNF433, ZNF433-AS1, ZNF436, ZNF436-AS1, ZNF438, ZNF44, ZNF440, ZNF441, ZNF442, ZNF443, ZNF444, ZNF445, ZNF446, ZNF449, ZNF45, ZNF451, ZNF454, ZNF460, ZNF460-AS1, ZNF461, ZNF462, ZNF467, ZNF468,
ZNF470, ZNF470-DT, ZNF471, ZNF473, ZNF473-AS1, ZNF473CR, ZNF474, ZNF475, ZNF48, ZNF480, ZNF483, ZNF484, ZNF485, ZNF486, ZNF487, ZNF488, ZNF490, ZNF491, ZNF493, ZNF496, ZNF497, ZNF500, ZNF501, ZNF502, ZNF503,
ZNF503-AS1, ZNF503-AS2, ZNF506, ZNF507, ZNF510, ZNF511, ZNF511-PRAP1, ZNF512, ZNF512B, ZNF513, ZNF514, ZNF516, ZNF516-AS1, ZNF517, ZNF518A, ZNF518B, ZNF521, ZNF524, ZNF525, ZNF526, ZNF527, ZNF528, ZNF528-AS1, ZNF529, ZNF529-AS1,
ZNF530, ZNF532, ZNF536, ZNF540, ZNF542P, ZNF543, ZNF544, ZNF546, ZNF547, ZNF548, ZNF549, ZNF550, ZNF551, ZNF552, ZNF554, ZNF555, ZNF557, ZNF558, ZNF559, ZNF559-ZNF177, ZNF560, ZNF561, ZNF561-AS1, ZNF562, ZNF563,
ZNF564, ZNF565, ZNF566, ZNF566-AS1, ZNF567, ZNF568, ZNF569, ZNF56P, ZNF57, ZNF570, ZNF571, ZNF573, ZNF574, ZNF575, ZNF576, ZNF577, ZNF578, ZNF579, ZNF580, ZNF581, ZNF582, ZNF582-DT, ZNF583, ZNF584, ZNF585A,
ZNF585B, ZNF586, ZNF587, ZNF587B, ZNF589, ZNF592, ZNF593, ZNF594, ZNF594-DT, ZNF596, ZNF597, ZNF598, ZNF599, ZNF600, ZNF605, ZNF606, ZNF606-AS1, ZNF607, ZNF609, ZNF611, ZNF613, ZNF614, ZNF615, ZNF616, ZNF618,
ZNF619, ZNF620, ZNF621, ZNF622, ZNF623, ZNF625, ZNF627, ZNF628, ZNF629, ZNF630, ZNF638, ZNF639, ZNF641, ZNF644, ZNF646, ZNF649, ZNF649-AS1, ZNF652, ZNF652-AS1, ZNF653, ZNF654, ZNF655, ZNF66, ZNF660, ZNF662,
ZNF664, ZNF665, ZNF667, ZNF667-AS1, ZNF668, ZNF669, ZNF670, ZNF670-ZNF695, ZNF671, ZNF672, ZNF674, ZNF674-AS1, ZNF675, ZNF677, ZNF678, ZNF680, ZNF681, ZNF682, ZNF684, ZNF687, ZNF687-AS1, ZNF688, ZNF689, ZNF691, ZNF691-DT,
ZNF692, ZNF692-DT, ZNF695, ZNF696, ZNF697, ZNF699, ZNF7, ZNF70, ZNF700, ZNF701, ZNF702P, ZNF703, ZNF704, ZNF706, ZNF708, ZNF709, ZNF71, ZNF710, ZNF713, ZNF714, ZNF717, ZNF718, ZNF721, ZNF724, ZNF730,
ZNF732, ZNF736, ZNF738, ZNF74, ZNF740, ZNF746, ZNF747, ZNF747-DT, ZNF749, ZNF750, ZNF75A, ZNF75D, ZNF76, ZNF761, ZNF763, ZNF764, ZNF765, ZNF766, ZNF767P, ZNF768, ZNF77, ZNF770, ZNF771, ZNF772, ZNF773,
ZNF774, ZNF775, ZNF776, ZNF777, ZNF778, ZNF778-DT, ZNF780A, ZNF781, ZNF782, ZNF783, ZNF784, ZNF785, ZNF786, ZNF787, ZNF789, ZNF79, ZNF790, ZNF790-AS1, ZNF791, ZNF792, ZNF793, ZNF793-AS1, ZNF799, ZNF8, ZNF8-DT,
ZNF8-ERVK3-1, ZNF800, ZNF804A, ZNF804B, ZNF805, ZNF808, ZNF81, ZNF813, ZNF814, ZNF816, ZNF816-ZNF321P, ZNF818P, ZNF821, ZNF823, ZNF827, ZNF829, ZNF83, ZNF830, ZNF833P, ZNF836, ZNF837, ZNF839, ZNF84, ZNF84-DT, ZNF841,
ZNF843, ZNF844, ZNF845, ZNF850, ZNF850-DT, ZNF852, ZNF860, ZNF862, ZNF865, ZNF875, ZNF876P, ZNF878, ZNF879, ZNF880, ZNF888, ZNF891, ZNF892, ZNF91, ZNF93, ZNF98, ZNFX1, ZNG1A, ZNG1B, ZNG1E, ZNHIT1,
ZNHIT2, ZNHIT3, ZNHIT6, ZNNT1, ZNRD2, ZNRF1, ZNRF2, ZNRF3, ZNRF3-AS1, ZP1, ZP3, ZPR1, ZRANB2, ZRANB2-DT, ZRANB3, ZRSR2, ZSCAN10, ZSCAN12, ZSCAN16, ZSCAN16-AS1, ZSCAN18, ZSCAN2, ZSCAN20, ZSCAN22, ZSCAN23,
ZSCAN25, ZSCAN26, ZSCAN29, ZSCAN30, ZSCAN31, ZSCAN32, ZSCAN5A, ZSCAN5A-AS1, ZSCAN9, ZSWIM1, ZSWIM2, ZSWIM3, ZSWIM4, ZSWIM5, ZSWIM6, ZSWIM7, ZSWIM8, ZSWIM9, ZW10, ZWILCH, ZWINT, ZXDA, ZXDB, ZXDC, ZYG11A,
ZYG11B, ZYX, ZZEF1, ZZZ3

Factor: KLF4 (KLF transcription factor 4)
